retrograde vesicle-mediated transport, Golgi to endoplasmic reticulum
Caenorhabditis elegans, Gene Ontology annotations

The directed movement of substances from the Golgi back to the endoplasmic reticulum, mediated by vesicles bearing specific protein coats such as COPI or COG.

Identifier: GO:0006890
Synonyms: cis-Golgi to rough endoplasmic reticulum transport; cis-Golgi to rough endoplasmic reticulum vesicle-mediated transport; cis-Golgi to rough ER transport; cis-Golgi to rough ER vesicle-mediated transport; retrograde (Golgi to ER) transport; retrograde transport, Golgi to endoplasmic reticulum
Parent terms: is a Golgi vesicle transport
Aspect: biological process
Evidence codes: IBA biological aspect of ancestor; IEA electronic annotation

Genes annotated directly (2):
- erd-2.1 (ER lumen protein-retaining receptor erd-2.1): involved in, IEA
- erd-2.2 (ER lumen protein-retaining receptor erd-2.2): involved in, IEA

Genes annotated directly: involved in, IBA (17):
- copa-1 (Coatomer subunit alpha)
- copb-2 (putative coatomer subunit beta')
- copg-1 (Coatomer subunit gamma;putative coatomer subunit gamma)
- ergi-1 (Endoplasmic reticulum-Golgi intermediate compartment protein 1)
- ergi-2 (Endoplasmic reticulum-Golgi intermediate compartment protein 2)
- ergi-3 (Endoplasmic reticulum-Golgi intermediate compartment protein 3)
- gbf-1 (Golgi-specific brefeldin A-resistance guanine nucleotide exchange factor 1 homolog)
- rab-6.1 (Ras-related protein rab-6.1)
- rab-6.2 (Ras-related protein rab-6.2)
- rer-1 (Protein RER1 homolog)
- sly-1 (Sec1 family domain-containing protein 1)
- smgl-1 (Neuroblastoma-amplified sequence)
- syx-18 (t-SNARE coiled-coil homology domain-containing protein)
- tat-5 (Phospholipid-transporting ATPase;putative phospholipid-transporting ATPase tat-5)
- tat-6 (Phospholipid-transporting ATPase)
- use-1 (Vesicle transport protein USE1)
- Y41C4A.32 (Beta'-coat protein)

Genes annotated directly: involved in, IEA; IBA (6):
- sec-22 (Vesicle-trafficking protein SEC22b)
- cope-1 (Coatomer subunit epsilon)
- copz-1 (putative coatomer subunit zeta)
- F11A10.6 (Transmembrane protein 115)
- copd-1 (putative coatomer subunit delta)
- sec-20 (Sec20 C-terminal domain-containing protein)
